# development of primary female sexual characteristics

Organism: Mus musculus
Source: miEAA, miRPathDB GO Biological process mature

microRNAs (1):
mmu-miR-133b-3p
